microRNA set: TARBP2
Species: Homo sapiens
Database: miEAA, miRTarBase mature

microRNAs (25):
hsa-miR-15a-5p, hsa-miR-330-3p, hsa-miR-484, hsa-miR-98-5p, hsa-miR-4645-5p, hsa-miR-26b-5p, hsa-miR-6502-5p, hsa-miR-3155b, hsa-miR-4524b-3p, hsa-miR-1301-5p, hsa-miR-16-5p, hsa-miR-3155a, hsa-miR-424-5p, hsa-miR-6838-5p, hsa-miR-6856-3p, hsa-miR-6822-3p, hsa-miR-195-5p, hsa-miR-497-5p, hsa-miR-15b-5p, hsa-miR-628-3p, hsa-miR-325, hsa-miR-4673, hsa-miR-411-5p, hsa-miR-103a-3p, hsa-miR-107
